Transcription factor: BAS1 (Bas1p)
Organism: Saccharomyces cerevisiae
Source: TFLink, small- and large-scale evidence

Targets (2539):
AAC1, AAC3, AAD10, AAD14, AAD16, AAD3, AAD4, AAH1, AAP1, AAR2, AAT1, AAT2, ABD1, ABF2, ABP140, ABZ1, ABZ2, ACA1, ACC1, ACE2, ACF2, ACH1, ACL4, ACO1, ACO2,
ACS1, ADD37, ADD66, ADE1, ADE12, ADE13, ADE16, ADE17, ADE2, ADE3, ADE4, ADE5, ADE6, ADE8, ADH1, ADH2, ADH5, ADH6, ADI1, ADR1, ADY2, ADY3, ADY4, AEP1, AFG2,
AFR1, AFT1, AFT2, AGA1, AGA2, AGE2, AGP1, AGP3, AGX1, AHA1, AHC1, AHC2, AHP1, AI3, AIF1, AIM18, AIM19, AIM20, AIM24, AIM33, AIM34, AIM36, AIM4, AIM41, AIM44,
AIM6, AIP1, AIR2, AKR2, ALB1, ALD2, ALD3, ALD4, ALD5, ALD6, ALF1, ALG5, ALG7, ALK1, ALK2, ALP1, ALR2, ALT1, ALY2, AMA1, AMD1, AMD2, AMS1, ANB1, ANP1,
ANS1, APA1, APA2, APC1, APC11, APC2, APC9, APD1, APE1, APL1, APL6, APM3, APN2, APS1, APT2, AQR1, AQY1, ARA1, ARA2, ARB1, ARC1, ARC18, ARC19, ARC35, ARD1,
ARE1, ARE2, ARF2, ARG1, ARG2, ARG3, ARG7, ARG8, ARG80, ARG81, ARG82, ARI1, ARK1, ARN1, ARN2, ARO1, ARO10, ARO2, ARO3, ARO7, ARO9, ARP2, ARP5, ARP6, ARP7,
ARP9, ARR2, ART10, ASC1, ASG7, ASH1, ASK10, ASN1, ASP1, ASP3-1, ASP3-2, ASP3-3, ASP3-4, ASR1, AST2, ATC1, ATF1, ATG1, ATG11, ATG12, ATG15, ATG17, ATG18, ATG19, ATG21,
ATG22, ATG27, ATG3, ATG31, ATG32, ATG33, ATG34, ATG36, ATG38, ATG39, ATG4, ATG40, ATG41, ATG5, ATG8, ATG9, ATH1, ATO2, ATO3, ATP1, ATP14, ATP15, ATP16, ATP17, ATP18,
ATP2, ATP20, ATP22, ATP25, ATP3, ATP4, ATP5, ATP6, ATP7, ATP8, ATR1, AVT3, AVT7, AYR1, AZR1, BAG7, BAP2, BAP3, BAR1, BAS1, BAT2, BBP1, BCH1, BCY1, BDF2,
BDH1, BDH2, BDS1, BEM1, BEM3, BER1, BET3, BFA1, BFR1, BFR2, BGL2, BIG1, BIM1, BIO2, BIO3, BIO4, BIO5, BIR1, BIT2, BLI1, BMH2, BMT2, BMT5, BNA1, BNA2,
BNA5, BNA7, BNI5, BNR1, BOI1, BOL3, BOP2, BOP3, BPH1, BPT1, BRE1, BRE4, BRN1, BRO1, BRR2, BRX1, BSC1, BSC4, BSC5, BSD2, BTN2, BUB3, BUD14, BUD20, BUD21,
BUD23, BUD26, BUD28, BUD4, BUD6, BUD7, BUD8, BUL1, BUR6, BXI1, CAB2, CAB4, CAC2, CAF120, CAF20, CAJ1, CAK1, CAP1, CAR1, CAR2, CAT2, CAT8, CBC2, CBF1, CBP3,
CBT1, CCC2, CCH1, CCP1, CCR4, CCS1, CCT4, CCT7, CCT8, CCW12, CCW14, CDA1, CDA2, CDC11, CDC12, CDC14, CDC15, CDC16, CDC19, CDC20, CDC21, CDC26, CDC33, CDC40, CDC5,
CDC60, CDC9, CEM1, CET1, CFD1, CHA1, CHO2, CHS1, CHS2, CHS6, CHS7, CHZ1, CIK1, CIN1, CIN2, CIN4, CIN5, CIN8, CIR1, CIS3, CIT1, CIT2, CIT3, CKB1, CKB2,
CKS1, CLB1, CLB2, CLB3, CLB4, CLB6, CLC1, CLD1, CLF1, CLG1, CLN1, CLN3, CLU1, CMC1, CMC4, CMD1, CMK1, CMK2, CMR1, CMS1, CNA1, CNE1, CNM67, CNN1, CNS1,
COG5, COQ11, COQ2, COQ4, COQ6, COR1, COS12, COS2, COS4, COS7, COS8, COS9, COT1, COX1, COX11, COX12, COX13, COX16, COX18, COX20, COX4, COX5A, COX6, COX7, COX8,
COX9, COY1, CPA1, CPA2, CPR1, CPR2, CPR3, CPR6, CPR8, CPS1, CQD2, CRC1, CRF1, CRG1, CRH1, CRP1, CRR1, CSH1, CSI1, CSI2, CSM4, CSR1, CSR2, CST26, CST6,
CST9, CTA1, CTF19, CTH1, CTI6, CTP1, CTR2, CTR3, CTR86, CTS1, CTS2, CTT1, CUP2, CUP9, CUS2, CUZ1, CWC15, CWC21, CWC22, CWC23, CWC24, CWP1, CWP2, CYB2, CYB5,
CYC1, CYC3, CYC7, CYT1, DAK2, DAL1, DAL3, DAL4, DAL5, DAL7, DAL80, DAL82, DAN1, DAN4, DAP1, DAP2, DAS1, DAS2, DAT1, DBP1, DBP2, DBP3, DBP5, DBP6, DBP9,
DBR1, DCC1, DCG1, DCP1, DCR2, DCS1, DCS2, DCV1, DDI2, DDI3, DDP1, DDR2, DDR48, DED81, DEF1, DEG1, DGA1, DGK1, DGR1, DGR2, DHH1, DIA1, DIA3, DIC1, DIF1,
DIM1, DIP2, DIP5, DIT1, DLD1, DLD2, DLD3, DLT1, DMA2, DMC1, DNL4, DNM1, DOG1, DOM34, DON1, DOT5, DOT6, DPB4, DPH5, DPS1, DRS1, DSD1, DSE1, DSE2, DSE3,
DSE4, DSF1, DSF2, DSK2, DSN1, DSS1, DTR1, DUG3, DUR1, DUR3, DUS4, DUT1, DXO1, DYN2, DYN3, DYS1, EAF3, EAF5, EAF6, EAF7, EAR1, ECL1, ECM1, ECM10, ECM12,
ECM13, ECM15, ECM18, ECM23, ECM3, ECM31, ECM32, ECM33, ECM38, ECM4, ECM8, EDC2, EEB1, EFM1, EFM2, EFM5, EFM6, EFR3, EIS1, ELO2, ELO3, ELP3, ELP4, ELP6, EMC4,
EMC6, EMG1, EMI2, EMP46, ENB1, END3, ENO1, ENO2, ENV11, EPT1, ERB1, ERD1, ERG13, ERG20, ERG27, ERG28, ERG3, ERG4, ERG5, ERG6, ERG8, ERO1, ERP2, ERR1, ERR2,
ERR3, ERS1, ERT1, ERV14, ERV2, ERV41, ESA1, ESBP6, ESC8, ESF1, ESP1, ESS1, ETP1, ETR1, EUC1, EUG1, EXG1, EXG2, EXO1, FAA1, FAA4, FAD1, FAP7, FAR1, FAR3,
FAR7, FAS1, FBA1, FBP1, FBP26, FCP1, FCY21, FCY22, FDH1, FES1, FET3, FET4, FEX1, FEX2, FIG1, FIG2, FIR1, FIS1, FIT1, FIT2, FIT3, FKS1, FKS3, FLC1, FLC2,
FLO11, FLO5, FLO9, FMC1, FMO1, FMP10, FMP16, FMP23, FMP27, FMP32, FMP33, FMP40, FMP45, FMP46, FMP48, FMS1, FOL1, FPR2, FPR4, FRA1, FRE1, FRE2, FRE4, FRE6, FRE7,
FRE8, FRK1, FRM2, FRQ1, FRS1, FRS2, FRT1, FRT2, FSH2, FTH1, FTR1, FUI1, FUM1, FUN14, FUN19, FUR4, FUS1, FUS2, FUS3, FYV10, FYV12, FYV6, FYV8, GAD1, GAL1,
GAL2, GAL3, GAL7, GAL80, GAL83, GAP1, GAR1, GAS2, GAS3, GAS4, GAT1, GAT2, GAT4, GCD1, GCD7, GCG1, GCN20, GCR1, GCS1, GCV1, GCV2, GCV3, GCY1, GDA1, GDB1,
GDE1, GDH1, GDH2, GDH3, GDT1, GEA1, GEA2, GEM1, GEP3, GEP7, GET3, GEX1, GFA1, GFD1, GGA1, GGA2, GIC1, GID7, GID8, GIM5, GIP1, GIP2, GIS3, GIT1, GLC3,
GLC8, GLG2, GLK1, GLN1, GLO1, GLO3, GLO4, GLR1, GLT1, GLY1, GMC1, GND1, GND2, GNP1, GOR1, GPA2, GPB2, GPD1, GPD2, GPG1, GPH1, GPI11, GPI13, GPI15, GPI18,
GPI19, GPI8, GPM1, GPM2, GPN2, GPP2, GPT2, GPX1, GPX2, GRE1, GRE2, GRE3, GRS1, GRS2, GRX1, GRX2, GRX3, GRX5, GSC2, GSH1, GSH2, GSM1, GSP2, GSY2, GTB1,
GTF1, GTO1, GTO3, GTT2, GTT3, GUP2, GUS1, GUT1, GUT2, GYP6, GYP7, HAA1, HAL1, HAL5, HAL9, HAM1, HAP1, HAP3, HAP4, HAP5, HAS1, HAT2, HBN1, HBT1, HCM1,
HCR1, HDA2, HED1, HEF3, HEK2, HEL1, HEM1, HEM13, HEM3, HEM4, HER1, HES1, HFD1, HFM1, HGH1, HHF1, HHO1, HHT1, HIF1, HIM1, HIR2, HIS1, HIS3, HIS4, HIS5,
HIS7, HIT1, HMF1, HMO1, HMRA1, HMX1, HNT1, HNT3, HO, HOF1, HOM3, HOP1, HOR7, HOS2, HOS4, HOT1, HPA2, HPA3, HPF1, HPT1, HRP1, HRR25, HRT1, HSC82, HSE1,
HSF1, HSL1, HSP104, HSP12, HSP150, HSP26, HSP31, HSP42, HSP78, HSP82, HST1, HST3, HST4, HTA1, HTA2, HTB1, HTB2, HTD2, HTL1, HTZ1, HUA1, HUG1, HUL4, HUT1, HVG1,
HXK1, HXK2, HXT1, HXT10, HXT11, HXT12, HXT14, HXT17, HXT2, HXT5, HXT9, HYM1, HYR1, IAH1, IBA57, ICL1, ICL2, ICP55, ICS2, ICT1, ICY1, IDH1, IDH2, IDI1, IDP2,
IDP3, IES5, IES6, IFA38, IFH1, IGD1, IGO1, ILV2, ILV3, ILV5, IMA2, IMA3, IMD1, IMD2, IME2, IML2, IMP2, IMP2', INA22, INH1, INM1, INM2, INO1, INO2, INO80,
IRA2, IRC10, IRC15, IRC18, IRC20, IRC21, IRC24, IRC3, IRC4, IRC5, IRC6, IRC7, IRC8, IRS4, ISA1, IST2, ISU1, ISU2, ISW1, ITR1, IVY1, IWR1, IZH3, IZH4, JAC1,
JEN1, JHD2, JID1, JIP4, JJJ1, JLP1, JLP2, JNM1, JSN1, KAP122, KAP95, KAR2, KAR3, KAR4, KDX1, KEL1, KEL3, KEX2, KGD1, KGD2, KGD4, KIC1, KIN1, KIN3, KIN4,
KIN82, KIP1, KNH1, KNS1, KRE2, KRE28, KRE29, KRE33, KRE6, KRE9, KRI1, KRR1, KSP1, KTI12, KTR2, KTR4, KXD1, LAG1, LAG2, LAM5, LAM6, LAP2, LAS17, LAS21, LCB3,
LCB5, LDB18, LDS1, LDS2, LEE1, LEU1, LEU2, LEU4, LEU9, LHS1, LIA1, LIF1, LIP1, LIP5, LOH1, LOT6, LPD1, LPX1, LRG1, LRO1, LSB6, LSM8, LSP1, LST8, LTE1,
LUC7, LYS1, LYS12, LYS14, LYS4, LYS5, LYS9, MAC1, MAE1, MAG1, MAG2, MAK32, MAL13, MAL32, MAL33, MAM1, MAM3, MAM33, MAP1, MAP2, MAS1, MATALPHA1, MBF1, MBP1, MCA1,
MCD4, MCH1, MCH2, MCH4, MCH5, MCK1, MCM5, MCM6, MCP1, MCR1, MDH1, MDH2, MDJ1, MDJ2, MDL2, MDM20, MDM32, MDM34, MDM36, MDM38, MDY2, MEC1, MED7, MED8, MEF1,
MEF2, MEP1, MEP2, MER1, MET1, MET16, MET17, MET2, MET28, MET3, MET30, MET32, MET4, MET5, MET6, MET8, MEU1, MEX67, MF(ALPHA)1, MF(ALPHA)2, MFA1, MFM1, MGE1, MGR3, MGT1,
MIC12, MIC19, MIC26, MIC27, MIC60, MIG1, MIG3, MIP6, MIR1, MIS1, MIT1, MIX17, MIX23, MKC7, MLF3, MLS1, MMF1, MMP1, MMR1, MMS2, MMS21, MMS4, MND2, MNL2, MNN1,
MNN5, MNN9, MNR2, MNS1, MNT4, MOB1, MOD5, MOH1, MOT3, MPC3, MPC54, MPD2, MPE1, MPH1, MPM1, MPT5, MRC1, MRE11, MRH1, MRI1, MRL1, MRM1, MRM2, MRP1, MRP4,
MRP51, MRP8, MRPL13, MRPL16, MRPL17, MRPL25, MRPL28, MRPL32, MRPL33, MRPL35, MRPL4, MRPL40, MRPL50, MRPL7, MRPL8, MRPL9, MRPS12, MRPS17, MRPS18, MRPS9, MRS1, MRT4, MRX1, MRX10, MRX4,
MRX9, MSA1, MSA2, MSB1, MSB2, MSB3, MSC1, MSC7, MSH4, MSH5, MSI1, MSN2, MSO1, MSS1, MSS18, MSS51, MST1, MST27, MTC1, MTC4, MTC5, MTD1, MTG1, MTO1, MTQ1,
MTQ2, MTR4, MUK1, MUM3, MUP1, MUP3, MXR1, MXR2, MYO4, MYO5, NAB3, NAF1, NAP1, NAR1, NAS2, NAT1, NAT4, NBP35, NCA3, NCE103, NCL1, NCP1, NCR1, NCS2, NCS6,
NDD1, NDE1, NDE2, NDI1, NDJ1, NDL1, NDT80, NEJ1, NEW1, NGL3, NGR1, NHA1, NIS1, NIT3, NMA1, NMD4, NMT1, NNK1, NNT1, NOC2, NOP12, NOP13, NOP19, NOP56, NOP58,
NOP6, NOP8, NPL6, NPR2, NQM1, NRG1, NRG2, NRK1, NRM1, NRT1, NSA1, NSE1, NSE5, NSG1, NSG2, NSR1, NTC20, NTE1, NTG1, NTG2, NTH1, NTH2, NTR2, NUD1, NUF2,
NUP120, NUP42, NUS1, NVJ1, NYV1, OAC1, OAF1, OAF3, OAZ1, OCA1, OCA2, OCA5, OCH1, ODC1, ODC2, OGG1, OLA1, OM14, OM45, OMS1, OPI10, OPI3, OPT1, OPY1, ORC1,
ORC3, ORC6, ORM1, ORM2, ORT1, OSH7, OSM1, OSW1, OSW2, OSW7, OTU1, OXA1, OXR1, OYE3, PAA1, PAC1, PAC10, PAC2, PAF1, PAI3, PAM18, PAN2, PAP2, PAR32, PAU14,
PAU18, PAU2, PAU21, PAU24, PAU3, PAU4, PAU5, PAU7, PAU8, PAU9, PBA1, PBI2, PBN1, PBP4, PCD1, PCI8, PCK1, PCL1, PCL2, PCL5, PCL8, PCM1, PCS60, PCT1, PDC1,
PDC6, PDE1, PDE2, PDH1, PDR1, PDR10, PDR11, PDR12, PDR18, PDR5, PDS1, PDX3, PEF1, PEP12, PEP4, PEP7, PEP8, PER33, PES4, PET100, PET112, PET130, PET20, PET309, PET8,
PET9, PEX1, PEX10, PEX11, PEX12, PEX13, PEX17, PEX18, PEX21, PEX25, PEX27, PEX28, PEX29, PEX30, PEX31, PEX34, PEX4, PEX7, PFA3, PFF1, PFK2, PFK26, PFS1, PGA3, PGC1,
PGI1, PGK1, PGM1, PGM2, PGU1, PHB1, PHD1, PHM6, PHM7, PHM8, PHO11, PHO12, PHO23, PHO3, PHO5, PHO8, PHO80, PHO81, PHO84, PHO89, PHO90, PHR1, PIB1, PIC2, PIG1,
PIG2, PIK1, PIL1, PIN3, PIR1, PIR3, PIR5, PIS1, PKH1, PKP1, PKP2, PLB1, PLB2, PLB3, PLM2, PMA1, PMA2, PMC1, PMD1, PMI40, PML39, PMR1, PMT1, PMT2, PMT4,
PMT5, PNC1, PNP1, POC4, POL1, POL3, POL32, POL5, POM33, POM34, POP1, POP2, POR1, POR2, POS5, POT1, POX1, PPE1, PPH21, PPQ1, PPX1, PPZ1, PRB1, PRE1, PRE10,
PRE5, PRE6, PRE7, PRE8, PRE9, PRI1, PRM1, PRM10, PRM15, PRM2, PRM3, PRM4, PRM5, PRM6, PRM7, PRM8, PRM9, PRO2, PRP22, PRP45, PRP6, PRR1, PRS1, PRS3, PRT1,
PRX1, PRY1, PRY2, PSA1, PSD2, PSE1, PSH1, PSK1, PSK2, PSO2, PST1, PST2, PTA1, PTC5, PTC6, PTK1, PTK2, PTP1, PTP2, PTR2, PTR3, PUB1, PUF2, PUG1, PUN1,
PUP2, PUP3, PUS2, PUT1, PUT4, PWP1, PXA1, PXA2, PXL1, PYC2, PYK2, QCR10, QCR2, QCR6, QCR7, QCR8, QCR9, QDR1, QDR2, QDR3, QRI7, RAD16, RAD17, RAD2, RAD23,
RAD26, RAD28, RAD33, RAD34, RAD4, RAD50, RAD52, RAD59, RAD7, RAD9, RAP1, RAS2, RAX1, RAX2, RBA50, RBG1, RCF1, RCF2, RCK2, RCN1, RCN2, RCR1, RDI1, RDL1, RDL2,
RDR1, RDS1, REB1, REC104, REC107, REC8, RED1, REE1, REF2, REG2, REH1, REV3, REV7, REX2, REX3, RFA2, RFC1, RFC2, RFC3, RFC5, RFS1, RFU1, RGC1, RGI2, RGM1,
RGS2, RGT2, RHO1, RHO4, RHO5, RIB1, RIB2, RIB4, RIB5, RIB7, RIF1, RIM101, RIM11, RIM15, RIM20, RIM21, RIM4, RIM8, RIP1, RIX7, RKI1, RKM1, RKM5, RLI1, RLM1,
RMD1, RMD5, RMI1, RMP1, RNA1, RNA14, RNH203, RNH70, RNP1, RNR2, RNR3, RNR4, RNY1, ROG1, ROG3, ROM1, ROT1, ROX1, ROX3, RPA135, RPA34, RPA43, RPA49, RPC34, RPC37,
RPC53, RPF2, RPH1, RPI1, RPL10, RPL11A, RPL11B, RPL12A, RPL12B, RPL13A, RPL13B, RPL14B, RPL15A, RPL15B, RPL16A, RPL16B, RPL17A, RPL17B, RPL18A, RPL18B, RPL19A, RPL19B, RPL1A, RPL1B, RPL20A,
RPL20B, RPL21A, RPL21B, RPL22A, RPL23A, RPL23B, RPL24A, RPL24B, RPL25, RPL26A, RPL26B, RPL27A, RPL27B, RPL28, RPL2A, RPL2B, RPL30, RPL31A, RPL31B, RPL32, RPL33A, RPL33B, RPL34A, RPL34B, RPL35A,
RPL35B, RPL36A, RPL36B, RPL37A, RPL37B, RPL38, RPL39, RPL40B, RPL42A, RPL43A, RPL43B, RPL4A, RPL4B, RPL5, RPL6A, RPL6B, RPL7A, RPL7B, RPL8A, RPL8B, RPL9A, RPL9B, RPM2, RPN10, RPN11,
RPN12, RPN13, RPN14, RPN4, RPN8, RPP0, RPR2, RPS10A, RPS11A, RPS11B, RPS12, RPS14A, RPS14B, RPS15, RPS16B, RPS17A, RPS17B, RPS18A, RPS18B, RPS19A, RPS19B, RPS1A, RPS1B, RPS2, RPS20,
RPS21A, RPS21B, RPS22A, RPS23A, RPS24A, RPS25A, RPS25B, RPS26B, RPS27A, RPS3, RPS30A, RPS31, RPS4A, RPS4B, RPS5, RPS6A, RPS6B, RPS7B, RPS8A, RPS8B, RPS9A, RPS9B, RPT1, RPT3, RPT4,
RPT6, RQC2, RRB1, RRG1, RRG8, RRG9, RRI2, RRM3, RRP1, RRP5, RRP7, RRP9, RRS1, RRT12, RRT13, RRT5, RRT6, RRT8, RSA1, RSA3, RSB1, RSC3, RSC4, RSC6, RSC9,
RSF1, RSM10, RTA1, RTC2, RTC3, RTF1, RTN2, RTP1, RTR1, RTS2, RTS3, RTT10, RTT102, RTT106, RTT107, RTT109, RUP1, RVS161, SAC1, SAC3, SAC7, SAE2, SAE3, SAF1, SAG1,
SAH1, SAM1, SAM2, SAM3, SAM35, SAM4, SAM50, SAP155, SAP185, SAP4, SAS3, SAS5, SBA1, SBP1, SCC4, SCJ1, SCM3, SCM4, SCO2, SCP1, SCP160, SCS22, SCS3, SCS7, SCT1,
SCW10, SCW11, SCY1, SDC25, SDH1, SDH2, SDH3, SDH4, SDH5, SDH6, SDH8, SDL1, SDP1, SDS22, SDS23, SDS24, SDT1, SEC10, SEC12, SEC13, SEC14, SEC22, SEC28, SEC63, SED1,
SED5, SEF1, SEH1, SEO1, SER1, SER2, SER3, SES1, SET2, SET6, SFC1, SFG1, SFH1, SFH5, SFK1, SFL1, SFP1, SFT1, SGA1, SGF73, SGM1, SGN1, SGO1, SGS1, SHC1,
SHE2, SHE3, SHH3, SHH4, SHM2, SHO1, SHP1, SHR3, SHU1, SHY1, SIC1, SIL1, SIM1, SIP18, SIP4, SIR1, SIS1, SIT1, SIW14, SIZ1, SKI8, SKS1, SLD7, SLM1, SLN1,
SLT2, SLU7, SLX1, SLX4, SLX8, SMA1, SMA2, SMB1, SMC3, SMF1, SMF2, SMI1, SMK1, SMM1, SMP1, SMY1, SNA2, SNA3, SNA4, SND1, SNF3, SNF7, SNF8, SNG1, SNO1,
SNO2, SNO3, SNO4, SNQ2, SNU23, SNU71, SNX4, SNZ1, SNZ2, SNZ3, SOD1, SOD2, SOF1, SOK1, SOK2, SOL1, SOL2, SOL3, SOL4, SOR1, SOR2, SPC110, SPC24, SPC29, SPC97,
SPE1, SPE2, SPG1, SPG3, SPG4, SPG5, SPI1, SPL2, SPO1, SPO11, SPO14, SPO16, SPO19, SPO20, SPO21, SPO22, SPO23, SPO24, SPO7, SPO71, SPO74, SPO75, SPO77, SPP2, SPR1,
SPR28, SPR3, SPR6, SPS1, SPS100, SPS19, SPS2, SPS22, SPS4, SPT15, SPT5, SPT8, SRD1, SRF1, SRL1, SRL3, SRL4, SRM1, SRO7, SRO77, SRP1, SRP101, SRP40, SRP68, SRP72,
SRS2, SRT1, SRV2, SRX1, SRY1, SSA1, SSA2, SSA4, SSC1, SSE2, SSH4, SSK1, SSK2, SSK22, SSL1, SSN3, SSP1, SSP120, SST2, SSU1, STB1, STB2, STB3, STB6, STE11,
STE13, STE24, STE3, STE4, STE50, STE7, STF1, STF2, STI1, STL1, STM1, STO1, STP1, STP2, STP22, STP3, STR2, STR3, STS1, STU2, SUA7, SUB1, SUC2, SUE1, SUI1,
SUI2, SUI3, SUN4, SUP45, SUR7, SUT1, SUT2, SVF1, SVL3, SVS1, SWC7, SWE1, SWF1, SWH1, SWI1, SWI5, SWI6, SWM1, SWM2, SWT21, SXM1, SYG1, SYM1, TAF13, TAF14,
TAF3, TAF4, TAF6, TAH11, TAH18, TAL1, TAM41, TAN1, TAT1, TAT2, TAZ1, TBF1, TBS1, TCA17, TCB2, TCB3, TCD2, TDA1, TDA10, TDA11, TDA3, TDA6, TDH1, TDH2, TDH3,
TDP1, TEA1, TEC1, TEL2, TEP1, TES1, TEX1, TFA1, TFA2, TFB2, TFG2, TFS1, TGL2, TGL4, TGS1, THI11, THI12, THI13, THI2, THI20, THI3, THI4, THI5, THI6, THI7,
THI72, THI73, THO1, TIF11, TIF3, TIF34, TIF35, TIF4631, TIF4632, TIF5, TIM10, TIM11, TIM18, TIM21, TIM44, TIM50, TIP1, TIP20, TIP41, TIR1, TIR2, TIR4, TIS11, TKL1, TKL2,
TLG2, TMA10, TMA17, TMA46, TMC1, TMN2, TMT1, TNA1, TOF2, TOM70, TOM71, TOS1, TOS2, TOS3, TOS4, TOS6, TOS8, TPA1, TPC1, TPI1, TPK1, TPK2, TPN1, TPO1, TPO2,
TPO4, TPO5, TPP1, TPS1, TPS2, TRA1, TRI1, TRK2, TRM1, TRM10, TRM112, TRM13, TRM2, TRM3, TRM8, TRP2, TRP4, TRR2, TRX3, TRZ1, TSA1, TSA2, TSC10, TSL1, TSR3,
TSR4, TTI2, TUB1, TUB3, TVP15, TVP23, TY1A-A, TY1A-BL, TY1A-BR, TY1A-DR1, TY1A-DR2, TY1A-DR3, TY1A-DR5, TY1A-DR6, TY1A-ER1, TY1A-ER2, TY1A-GR1, TY1A-GR2, TY1A-GR3, TY1A-H, TY1A-JR1, TY1A-JR2, TY1A-LR2, TY1A-LR3, TY1A-LR4,
TY1A-ML1, TY1A-ML2, TY1A-MR1, TY1A-MR2, TY1A-NL1, TY1A-NL2, TY1A-OL, TY1A-OR, TY1A-PL, TY1A-PR2, TY1A-PR3, TY1B-A, TY1B-BL, TY1B-BR, TY1B-DR1, TY1B-DR3, TY1B-DR4, TY1B-DR5, TY1B-DR6, TY1B-ER1, TY1B-ER2, TY1B-GR1, TY1B-GR2, TY1B-GR3, TY1B-H,
TY1B-JR1, TY1B-JR2, TY1B-LR1, TY1B-LR2, TY1B-LR3, TY1B-ML1, TY1B-ML2, TY1B-MR1, TY1B-MR2, TY1B-NL1, TY1B-NL2, TY1B-OL, TY1B-OR, TY1B-PL, TY1B-PR1, TY1B-PR2, TY1B-PR3, TY2A-C, TY2A-DR1, TY2A-DR2, TY2A-DR3, TY2A-F, TY2A-GR2, TY2A-LR1, TY2A-OR1,
TY2A-OR2, TY2B-C, TY2B-DR1, TY2B-DR2, TY2B-DR3, TY2B-F, TY2B-GR2, TY2B-LR1, TY2B-OR1, TY2B-OR2, TY3A-G, TY3B-G, TY3B-I, TY4B-H, TYE7, TYR1, UBA4, UBC1, UBC11, UBC4, UBC5, UBC6, UBC8, UBC9, UBI4,
UBP1, UBP11, UBP5, UBP6, UBX2, UBX3, UBX4, UBX6, UBX7, UFD1, UFD4, UGA1, UGA2, UGA3, UGA4, UGP1, UGX2, UIP3, UIP4, UME6, UMP1, UNG1, UPS1, UPS2, URA1,
URA10, URA2, URA3, URA4, URA6, URA7, URA8, URH1, URK1, USV1, UTH1, UTP14, UTP15, UTP22, UTP23, UTR1, UTR2, VAB2, VAC17, VAC7, VAM7, VAN1, VBA1, VBA2, VBA4,
VCX1, VFA1, VHR1, VHR2, VHS3, VHT1, VID24, VID28, VID30, VIK1, VMA10, VMA21, VMA4, VMA6, VMA7, VMA8, VMR1, VPH1, VPS1, VPS25, VPS27, VPS3, VPS38, VPS45, VPS54,
VPS55, VPS60, VPS62, VPS73, VPS74, VPS75, VPS8, VRG4, VTC1, VTC3, VTH1, VTH2, VTI1, VTS1, WAR1, WHI2, WHI3, WHI5, WRS1, WSC2, WSC4, WTM1, WTM2, XBP1, XDJ1,
XPT1, XYL2, YAK1, YAP1, YAP1801, YAP5, YAP6, YAR1, YAT1, YAT2, YBP1, YCG1, YCH1, YCK2, YCK3, YCP4, YCS4, YCT1, YDC1, YDJ1, YEA4, YEF1, YEH1, YEN1, YET1,
YET2, YET3, YFH1, YFT2, YGP1, YHB1, YHC3, YHI9, YHK8, YHP1, YIG1, YIH1, YIP4, YJU3, YKE4, YKT6, YLF2, YMC1, YMC2, YMD8, YME2, YNG1, YNK1, YOR1, YOX1,
YPC1, YPD1, YPI1, YPK1, YPK2, YPS3, YPS5, YPS6, YPS7, YPT31, YPT52, YPT53, YPT7, YRA2, YRB2, YRM1, YRO2, YRR1, YSA1, YSH1, YSP3, YSR3, YSW1, YSY6, YTM1,
YTP1, YVH1, ZAP1, ZDS1, ZDS2, ZIM17, ZIP1, ZPR1, ZPS1, ZRC1, ZRG8, ZRT1, ZTA1, ZUO1
